leukocyte activation
Mus musculus, Gene Ontology annotations

A change in morphology and behavior of a leukocyte resulting from exposure to a specific antigen, mitogen, cytokine, cellular ligand, or soluble factor.

Identifier: GO:0045321
Synonyms: immune cell activation; leucocyte activation
Parent terms: is a cell activation; is a immune system process
Child terms with annotated genes: follicular dendritic cell activation (2); leukocyte activation involved in inflammatory response (39); plasmacytoid dendritic cell activation (4); myeloid leukocyte activation (175); leukocyte activation involved in immune response (217); lymphocyte activation (552); leukocyte adhesive activation (1)
Aspect: biological process
Further genes annotated only to more specific terms: 675
Evidence codes: IEA electronic annotation

Genes annotated directly: involved in, IEA (10):
Ifnb1, Clec7a, Prex1, Slamf1, Cd48, Itgb2, Tlr4, Rasgrp1, Kit, Itgb8
